regulation of starch biosynthetic process
Arabidopsis thaliana, Gene Ontology annotations

An process which modulate the frequency, rate or extent of starch biosynthesis, the chemical reactions and pathways resulting in the formation of starch.

Identifier: GO:0010581
Parent terms: is a regulation of glucan biosynthetic process; is a regulation of starch metabolic process
Regulates: regulates starch biosynthetic process
Child terms with annotated genes: negative regulation of starch biosynthetic process (2)
Aspect: biological process
Evidence codes: IBA biological aspect of ancestor; IEA electronic annotation; IGI genetic interaction; IMP mutant phenotype

Genes annotated directly (15):
- UK/UPRT1 (uridine kinase/uracil phosphoribosyltransferase 1): acts upstream of or within, IMP PMID:21828290 | involved in, IEA
- UKL4 (uridine kinase-like 4): involved in, IEA
- AT5G03420 (5'-AMP-activated protein kinase-like protein): acts upstream of or within, IMP PMID:28684429 | involved in, IEA
- AT4G32190 (Myosin heavy chain-related protein): acts upstream of or within, IMP PMID:29866647
- UKL2 (uridine kinase-like 2): acts upstream of or within, IMP PMID:21828290 | involved in, IEA
- AT5G39790 (PROTEIN TARGETING TO STARCH (PTST)): involved in, IMP PMID:25710501; IBA; IEA
- MFP1 (MAR binding filament-like protein 1): acts upstream of or within, IMP PMID:29866647
- TMAC2 (AFP2 (ABI five-binding protein 2) family protein): acts upstream of or within, IMP PMID:17195036
- UKL5 (uridine kinase-like 5): involved in, IEA
- UKL3 (uridine kinase-like 3): involved in, IEA
- NUDT7 (MutT/nudix family protein): acts upstream of or within, IMP PMID:16774931
- AVP1 (Inorganic H pyrophosphatase family protein): acts upstream of or within, IMP PMID:29691313
- AT1G27070 (5'-AMP-activated protein kinase-like protein): acts upstream of or within, IMP PMID:28684429 | involved in, IEA
- NTRC (NADPH-dependent thioredoxin reductase C): involved in, IMP PMID:19470473
- PPa1 (pyrophosphorylase 1): acts upstream of or within, IGI with AVP1 PMID:29691313; IMP PMID:29691313

Further genes annotated to more specific terms (2):
NF-YC4, QQS
